Interleukin 21 receptor (IL21R)
Therapeutic Target Database, clinical trial target

Gene: IL21R
Synonyms: UNQ3121/PRO10273; Novel interleukin receptor; NILR; Interleukin-21 receptor; IL21 receptor; IL-21R; IL-21 receptor; CD360
Class: Cytokine receptor
Function: This is a receptor for interleukin-21.

Drugs by highest clinical status
Phase 2: Ab-01
Phase 1: ATR-107; AMG 256
